Organism: Rattus norvegicus
Source: Alliance of Genome Resources disease annotations
Evidence codes: IEA electronic annotation

Associated genes (1):
- Ptprc (protein tyrosine phosphatase, receptor type, C): implicated via orthology, IEA based on PTPRC (Hsa)

Disease: severe combined immunodeficiency 105
A severe combined immunodeficiency that is characterized by onset of recurrent infections in early infancy and that has material basis in homozygous or compound heterozygous mutation in the PTPRC gene on chromosome 1q31.
Identifier: DOID:0061074
Synonyms: IMD105; IMMUNODEFICIENCY 105
Parent terms: is a autosomal recessive disease; is a severe combined immunodeficiency
